ATP:phosphate antiporter activity
Canis lupus familiaris, Gene Ontology annotations

Enables the transfer of ATP from one side of a membrane to the other according to the reaction: ATP(out) + phosphate(in) = ATP(in) + phosphate(out).

Identifier: GO:0140987
Synonyms: ATP:inorganic phosphate antiporter activity; inorganic phosphate:ATP antiporter activity
Parent terms: is a ATP transmembrane transporter activity; is a organophosphate:phosphate antiporter activity
Aspect: molecular function
Evidence codes: IBA biological aspect of ancestor; IEA electronic annotation

Genes annotated directly (2):
- SLC25A41 (solute carrier family 25 member 41): enables, IBA
- SLC25A23 (solute carrier family 25 member 23): enables, IBA; IEA
